Organism: Homo sapiens
Source: Harmonizome dataset DisGeNET Gene-Disease Associations
Set type: disease
Association: gene-disease associations curated from genetic association studies
Measurement: genetic association by data aggregation from genome-wide association and other genetic association studies

Genes (16):
- BRAF (B-Raf proto-oncogene, serine/threonine kinase)
- CDKN2A (cyclin dependent kinase inhibitor 2A)
- EDN1 (endothelin 1)
- EGF (epidermal growth factor)
- HRAS (HRas proto-oncogene, GTPase)
- IGF1 (insulin like growth factor 1)
- IRF4 (interferon regulatory factor 4)
- KIT (KIT proto-oncogene, receptor tyrosine kinase)
- KITLG (KIT ligand)
- MMP14 (matrix metallopeptidase 14)
- OCA2 (OCA2 melanosomal transmembrane protein)
- PAX3 (paired box 3)
- PDK1 (pyruvate dehydrogenase kinase 1)
- PRAME (PRAME nuclear receptor transcriptional regulator)
- TFE3 (transcription factor binding to IGHM enhancer 3)
- TGFA (transforming growth factor alpha)

Gene set: Pigmented Lesions
Link: https://www.disgenet.org/browser/0/1/0/C1402291
